Organism: Mus musculus
Source: Alliance of Genome Resources disease annotations
Evidence codes: IEA electronic annotation

Associated genes (1):
- Mars1 (methionine-tRNA synthetase 1): implicated via orthology, IEA based on MARS1 (Hsa), MES1 (Sce)

Disease: Charcot-Marie-Tooth disease axonal type 2U
A Charcot-Marie-Tooth disease type 2 that has material basis in heterozygous mutation in the MARS gene on chromosome 12q13.
Identifier: DOID:0110173
Synonyms: autosomal dominant axonal Charcot-Marie-Tooth disease type 2U; autosomal dominant Charcot-Marie-Tooth disease type 2U; CHARCOT-MARIE-TOOTH NEUROPATHY, TYPE 2U; CMT2U
Parent terms: is a Charcot-Marie-Tooth disease type 2; is a autosomal dominant disease
